# ZBTB5 (zinc finger and BTB domain containing 5)

Organism: Homo sapiens
Source: ChEA3 tissue library, prostate
Content: genes co-expressed with the factor in samples of this tissue

Co-expressed genes (300):
RNF38, UBE2H, DCAF12, UBAP1, ZBTB34, ASB7, ABHD17B, TRMO, PPTC7, GNA13, DSG2, UBQLN1, AP1G1, ZBTB21, SYNJ1, USP38, RIMOC1, RNF111, FBXO30, UGCG, ZBTB6, SPIN1, PLEKHA8, NFYA, GTF3C4,
CCNT1, PABIR1, UBE2R2, ZXDA, ZXDB, MED1, MIER3, FRS2, BCL2L11, ZBTB39, TRIM32, RCOR1, PTBP3, JADE3, SIRT1, ATXN1L, CTNNA1, ZNF24, AREL1, EIF4EBP2, CAMSAP1, CHP1, LYN, ARFGEF2, BCL2L13,
KLHL11, CNOT1, PRPS1P2, WASL, PRKCI, CAAP1, MED13, CD2AP, MMUT, JOSD1, ATP2A2, NUP50, FHIP2A, DHX32, PAK2, BAG1, SERINC1, SLC41A2, FEM1B, GCH1, STX3, BTG3, ADNP2, SERTAD2, ZNF184,
ADAM9, AGTPBP1, KLHL9, SMARCA5, KIF2A, ZNF510, RANBP6, MSX2, LMTK2, SEC24A, C5orf22, ZBTB2, PPP4R4, MSL2, TRIM16, PLS1, XPR1, MED23, TP53BP2, SELENOI, IST1, PRR14L, MTMR12, GAREM1, OTUD4,
USP32, ZSWIM6, GPR107, PPP6C, ZBED4, ZNF92, MFAP3, TAX1BP1, RAB11FIP1, ERMP1, UGDH, TJP2, GPRC5A, SGPP2, FBXO34, SQSTM1, TGS1, ERI1, VPS37A, AQP3, CXCL16, GSK3B, SP4, ZFAND5, CSNK1G3,
NCOA7, NPC1, UBTD2, PAFAH1B1, CNST, ATP13A3, MAP2K4, RAB14, OSER1, ZBTB26, PCGF5, MCU, ZNF800, CTAGE8, JPH1, DDX3X, TXNRD1, CRB3, CDC50A, ARPP19, TNKS, SOWAHB, RB1, GDE1, UBXN2B,
HECTD1, F11R, EIF4G2, CRKL, MATCAP2, RP11-62J1.3, IKZF5, ZNF260, MED14, STARD7, TDRD7, RELL1, RIOK3, B4GALT5, UBE2G1, RNMT, CHMP1B, RPRD1A, WDR44, ERBIN, RFX7, MTRR, ARHGAP35, PLAA, ELF1,
FAM3C, PNPLA8, ADAM10, IGLV5-52, ARCN1, FHIP1A, GOLGA7, YTHDF1, ZBTB33, ZNF134, CTC-432M15.3, KLHL15, PPP1R15B, PRDM4, HMOX1, GNS, TAF4B, YME1L1, MYO5B, TRAPPC8, NKRF, CNOT6, EGR4, TEAD1, FAM120A,
IBTK, ZNF41, TM2D2, AHCYL2, HIVEP2, SMC5, NUP153, SNX30, DNAJA1, CYP24A1, MTMR1, ABLIM1, STRBP, TBK1, AGPAT5, KRTAP3-1, NLN, CARNMT1, SHOC2, PLAGL2, OCLN, RTL6, BPNT2, PURB, CCNK,
TDRP, ABTB2, MEX3C, PTGES, ICE1, IRAK2, CCDC117, TOR1B, RABGAP1, OXSR1, FAAH2, C21orf91, PPP4R3A, KDM3B, TNFRSF21, RMC1, B4GALNT3, SLC71A2, HSDL1, ASCC3, NCBP1, CH17-258A22.4, HNRNPH2, PTAR1, PIGS,
MPZL3, EEIG1, SLC5A3, MAPRE1, PGM2, ZNF607, NR1D1, MAPK8, CNNM4, CPD, CDV3, FBXW11, ARHGAP42, PDCL, CYP4F11, WNT7B, MID2, FYTTD1, DNAJC13, VAPB, CCDC6, SDCBP, CDYL, HPS3, MBIP,
PANK3, KRT23, HBS1L, SPAST, GAPVD1, PAX9, B4GALT1, NEURL3, ZFP28, CNOT4, NUFIP2, TRIM25, DCAF10, KLHDC10, LMBR1, ZCCHC7, ABHD3, FBXO10, AFG2B, HIBADH, SESTD1, TTC9, PATL1, ZNRF2, SENP1
